Organism: Homo sapiens
Source: Harmonizome dataset PFOCR Pathway Figure Associations 2024
Set type: pathway
Association: protein-pathway associations extracted from figures in published literature
Measurement: association by literature curation

Genes (27):
TRAF6, SYNPO, SKP1, SMAD2, LRP5, MTOR, SMAD3, RBX1, CDH2, SKP2, CUL1, PDK1, CTNNB1, APC, EGF, EGFR, TIMP1, LRP6, JAK2, SMURF1, SMAD4, RHO, HMGB1, CDH1, MYD88,
TLR4, STAT3

Gene list: PMC10743660__F6
Inhibition of inflammation-induced EMT by PTs (Pathway Figure Optical Character Recognition, )
Study: PMC10743660
Link: https://pfocr.wikipathways.org/figures/PMC10743660__F6.html
